# Vici syndrome

Organism: Rattus norvegicus
Source: Rat Genome Database disease ontology annotations
Evidence codes: ISO sequence orthology

A syndrome characterized by callosal agenesis, cataracts, cardiomyopathy, combined immunodeficiency and hypopigmentation. It has material basis in mutation in the EPG5 gene on chromosome 18q12.3.

Genes annotated directly (1):
- Epg5 (ectopic P-granules 5 autophagy tethering factor): ISO from OMIM; ISO from ClinVar PMID:16199547; ISO from CTD PMID:23222957

Identifier: DOID:0060356
Synonyms: absent corpus callosum, cataract immunodeficiency; EPG5-RELATED CONDITION; immunodeficiency with cleft lip/palate, cataract, hypopigmentation, and absent corpus callosum; VICIS
Parent terms: is a autosomal recessive disease; is a syndrome; is a cataract; is a Agenesis of Corpus Callosum
